Organism: Homo sapiens
Source: Enrichr library Rummagene signatures
Set type: gene sets mined from supplementary tables of open-access papers
Resource: https://rummagene.com/

Labelled up (14):
ARHGAP5, COL1A1, CRKL, DNAJC3, FAM13B, LINS1, N4BP2L2, PTK2, RPL13A, SUPT5H, TCEA3, VAPB, YAF2, ZNF670

Gene list: PMC7735421-13046 2020 1799 MOESM4 ESM.xlsx-up CRC Vs ANT-Unnamed 39
Study: PMC7735421
